KMS27 HAEMATOPOIETIC AND LYMPHOID TISSUE TenPx31
Homo sapiens, Enrichr library CCLE Proteomics 2020

Set type: proteins with high abundance in a cell line or tissue by mass spectrometry
Resource: https://portals.broadinstitute.org/ccle

Genes (614):
AAMDC, AAMP, AARS1, AARSD1, ABHD15, ABITRAM, ACAP1, ACTMAP, ACYP1, ADA2, ADO, ADPRH, AFTPH, AGAP2, AIP, AKAP11, AKAP5, AKNA, AKR1A1, ALDOC, ALOX5AP, ALPK2, AMPD1, ANP32A, AP4E1,
ARCN1, ARFGAP3, ARHGAP25, ARHGAP45, ARHGAP9, ARID5A, ARL14EP, ARMC6, ASB8, ASNS, ASNSD1, ASPSCR1, ATG13, ATIC, ATP5IF1, ATXN7L3B, AVEN, B2M, B4GALT3, BABAM1, BACC1, BAG1, BAHD1, BANK1, BAP18,
BCL10, BCL2, BIN2, BKGD, BLOC1S2, BLOC1S3, BLOC1S4, BLTP3A, BMF, BNIP2, BOLA2, BORCS5, BORCS7, BORCS8, BPNT1, BST2, BTBD9, BUD31, C15orf40, C1orf52, C5orf22, C9, CACNB3, CACYBP, CADM1,
CARD17P, CARS1, CASC3, CASP10, CCDC12, CCDC124, CCDC15, CCDC25, CCDC82, CCDC88B, CCDC88C, CCDC9, CD2BP2, CD38, CD48, CD58, CD69, CDV3, CENATAC, CEP128, CEP85, CFAP298, CFL1, CHCHD7, CHEK1,
CHMP4A, CHMP7, CIAO2A, CINP, CIRBP, CLNS1A, CLPTM1L, CMC2, CNST, CNTNAP2, CNTNAP3, CNTROB, COA6, COPE, COPZ1, CORO6, COX5A, CRIPT, CRLF3, CRTC2, CSAD, CTH, CTSS, CUTA, CUTC,
CWC27, CYP4V2, CYREN, DAP, DBI, DCAF8, DCAF8L2, DDX59, DENND1B, DEPTOR, DESI1, DHPS, DNAAF2, DNAJB9, DNASE2, DOHH, DTNBP1, DTX3, DUSP16, DUSP28, EAF1, EDEM1, EDF1, EEF1D, EFHC1,
EGLN1, EIF1AD, EIF1AX, EIF2AK2, EIF2D, EIF3G, EIF4B, EIF4EBP1, EIF6, ELFN1, ELK4, ELL, ELP2, ELP4, ELP5, EME1, EML2, EML5, ENOPH1, ENTPD1, ERLEC1, ERN1, ERO1B, ERP29, EVI2B,
F5, FABP6, FAM114A2, FAM199X, FAM32A, FAM76B, FBXL12, FCHO1, FCHSD2, FDX2, FEN1, FERMT3, FGD3, FHL1, FHOD3, FKBP11, FKBP2, GABPA, GABPB1, GALK1, GALM, GARS1, GAS2, GBP5, GEMIN6,
GEMIN7, GEMIN8, GLCCI1, GLRX, GLRX2, GMFG, GMPPA, GOLPH3L, GON7, GOT1, GPATCH3, GPBP1L1, GPHN, GPRIN3, GPT2, GPX4, GREM1, GRIPAP1, GTF2F1, HAUS7, HBA1, HBE1, HCLS1, HDDC3, HDGF,
HERPUD1, HHIP, HIKESHI, HINT1, HINT2, HIRIP3, HIVEP1, HMBS, HSD17B10, HSP90B1, HSPB7, HYLS1, HYOU1, HYPK, ICAM3, ICOSLG, IFI30, IFNAR2, IFT122, IGBP1, IGFLR1, IGHG1, IGHG3, IGKC, IKZF4,
IL16, IL27RA, IL2RG, IL4I1, INPP4A, IRF2, IRF4, IRF7, IRF9, ISG15, ISG20, ISL2, ITGAL, JAKMIP1, JAM2, JCHAIN, JOSD2, JSRP1, KCNK6, KDM3A, KHDC4, KHK, KIAA1143, KTI12, L3MBTL2,
LAGE3, LAIR1, LAMTOR5, LAP3, LAPTM5, LARP1B, LCMT1, LENG1, LENG9, LGMN, LIMD2, LIN37, LIN52, LMAN1, LMCD1, LRRC15, LSM1, LSM14A, LSM5, LSM7, LSP1, LTV1, LYPLA2, LYPLAL1, LZTFL1,
MAF1, MAGEC1, MAGI2, MAN1A1, MANF, MAP3K3, MAP4K1, MAP4K2, MAPDA, MASP2, MAT2B, MBD1, MCFD2, METTL14, METTL25, METTL3, METTL4, MOB3A, MON1B, MRE11, MRPL54, MSTO1, MTAP, MTHFD2, MTUS1,
MYDGF, MYG1, MYO7A, MYSM1, MZB1, NACA, NANS, NCKAP5, NDUFAF3, NEDD8-MDP1, NFKBIB, NFKBIE, NIF3L1, NKAPD1, NLRC5, NOAZFP, NPRL2, NT5C, NUBP1, NUDT16, NUDT18, NUTF2, OARD1, OAS2, OLFM2,
OSGEPL1, OVCA2, PAAF1, PABIR2, PAFAH1B2, PARK7, PARP10, PCBP1, PCM1, PDAP1, PDCD4, PDP2, PEBP1, PER1, PEX19, PFDN4, PFN1, PGGHG, PHAX, PHGDH, PHPT1, PHYKPL, PIK3CG, PLAG1, PLCH1,
PLEK, PLEKHO1, PLXNC1, POLR3D, POMP, POU2AF1, PPA1, PPID, PPIL3, PPM1B, PPP1R11, PPP1R14B, PPP1R7, PPP2R2B, PRDX5, PRKCSH, PRKD2, PRSS2, PRSS3, PSAT1, PSMA1, PSMA6, PSMB7, PSMC3, PSMC4,
PSMC6, PSMD9, PSPH, PTBP1, PTEN, PTPN7, PTPRN2, PTRHD1, PURA, PURB, PUS3, PYCR1, PYCR2, PYGM, PYM1, R3HCC1, RAB33A, RAB37, RAB39B, RABIF, RAD23A, RANBP17, RANGRF, RAPGEF6, RASSF5,
RAVER1, RBBP9, RBIS, RBM26, RBM33, RBM6, RCCD1, RCHY1, RELA, REX1BD, RFX5, RFXANK, RFXAP, RGL1, RGS1, RILPL2, RINL, RIOX2, RNASE3, RNASEH1, RNF113A, RNF126, RNF181, RNF214, RNF25,
RNF31, RNF34, RNH1, RPA3, RPLP1, RPLP2, RPS6KA5, RPS6KA6, RTCA, RTL6, RUNX2, RWDD4, SAMD9L, SCLY, SDF2L1, SEC11C, SEC13, SEC23IP, SEL1L, SELENOF, SELENOH, SELENOK, SENP8, SERF2, SETD7,
SH3BGR, SH3BP2, SH3BP5L, SHC3, SHFL, SHQ1, SLAIN1, SLAMF7, SLC25A28, SLC36A1, SMIM7, SMN1, SNAPC5, SOWAHD, SPAG7, SPATS2, SPHK2, SPN, SPRR2D, SPSB2, SPTY2D1, SRA1, SRP9, SRRT, STAMBP,
STAT1, STIP1, STK17B, STRBP, STS, SUB1, SULT1B1, SULT1C4, SURF2, SYDE2, SYNRG, SYTL1, SYVN1, TANK, TATDN1, TATDN3, TBC1D32, TBCE, TBL1X, TCAIM, TCEA1, TCEAL1, TCEAL3, TCF4, TEX15,
TGIF2LX, THAP1, THBS4, THTPA, THYN1, TIFA, TIMM8B, TIPRL, TJAP1, TKFC, TLR7, TMED8, TMEM26, TMEM45A, TNKS, TPI1, TRADD, TRAM1, TRAPPC6A, TRIL, TRIM36, TRIM68, TRIM72, TRIML2, TRIR,
TRMO, TRMT112, TRPT1, TSC22D4, TSLIG1, TTLL5, TUBG1, TUBGCP6, TUT1, TXLNA, TXNDC5, TXNL1, TYW2, UBA5, UBA52, UBE2B, UBE2J1, UBE2L6, UBE2M, UBE2T, UBE2V2, UBE2Z, UBXN1, UBXN6, UCHL5,
UFC1, UFM1, USP16, USP38, VBP1, VMAC, VPS4B, WARS1, WASH2P, WDFY2, WTIP, XAF1, XBP1, XIAP, YAF2, YJU2, ZBTB18, ZBTB38, ZC3H12D, ZFAT, ZFP36L2, ZKSCAN8, ZMAT5, ZNF281, ZNF358,
ZNF383, ZNF407, ZNF513, ZNF525, ZNF622, ZNF696, ZNF787, ZNF812P, ZNG1B, ZNHIT1, ZNRD2, ZPR1, ZRANB2, ZSCAN21
